Organism: Homo sapiens
Source: CellMarker 2.0
Tissue: Skin
Condition: Melanoma

Marker genes (1):
- GZMK (granzyme K): experiment (PMID 30595452)

Cell type: Effector CD8 T cell, Skin, Melanoma
Papers: Dysfunctional CD8 T Cells Form a Proliferative, Dynamically Regulated Compartment within Human Melanoma. Cell 2019 (PMID 30595452)
